Gene set: XPNPEP3
Species: Homo sapiens
Database: Harmonizome dataset Pathway Commons Protein-Protein Interactions
Description: X-prolyl aminopeptidase 3, mitochondrial. The protein encoded by this gene belongs to the family of X-pro-aminopeptidases that utilize a metal cofactor, and remove the N-terminal amino acid from peptides with a proline residue in the penultimate position. This protein has been shown to localize to the mitochondria of renal cells, and have a role in ciliary function. Mutations in this gene are associated with nephronophthisis-like nephropathy-1. Alternatively spliced transcript variants encoding different isoforms have been noted for this gene, however, expression of some of these isoforms in vivo is not known.[provided by RefSeq, Mar 2011] (NCBI Entrez Gene Database, 63929)
Link: http://www.ncbi.nlm.nih.gov/gene/63929
Set type: interacting protein
Association: protein-protein associations from low-throughput or high-throughput protein-protein interaction data
Measurement: association by data aggregation

Genes (326):
ACTA2, ACTB, ACTBL2, ADCY8, AHCY, AHSA1, AIFM1, ALB, ALDH1B1, AMPD1, ANAPC1, ANAPC10, ANAPC13, ANAPC16, ANAPC2, ANAPC4, ANAPC5, ANAPC7, APOA2, ASAH1, ATG3, ATG4B, ATG7, ATP2A2, ATP5F1A,
ATP5F1B, BAG3, BAG4, BUB1, BUB1B, BUB3, C1QBP, CAD, CANX, CAPNS1, CAPZB, CARM1, CCT2, CCT3, CCT6A, CCT7, CDC16, CDC20, CDC23, CDC26, CDC27, CDH1, CFTR, CLCA1, CLINT1,
CLTC, CLTCL1, CORO1C, CPAP, CSTA, CTPS1, CUL3, CUL9, DAP3, DAZAP1, DDX1, DDX17, DDX3X, DDX41, DDX5, DGAT2L7P, DHX9, DLAT, DNAJA2, DNAJC10, DOK1, DSG1, DSN1, DSP, DYNC1H1,
DYNC1LI1, DYRK2, EEF1A1, EEF1A2, EEF1B2, EEF1D, EEF1G, EEF2, ELAVL1, ELOB, ENO1, EWSR1, EXO1, FAM91A1, FASN, FLG, FLG2, FLNB, FLNC, FOXK1, FOXK2, FUS, FYCO1, GAPDH, GFAP,
GGH, GLO1, GMPS, GNA11, GPI, GRN, GSTP1, H1-2, HADHA, HAX1, HCLS1, HERC2, HNF4A, HNRNPA0, HNRNPA1, HNRNPA2B1, HNRNPA3, HNRNPAB, HNRNPC, HNRNPCL1, HNRNPD, HNRNPDL, HNRNPF, HNRNPH1, HNRNPH2,
HNRNPH3, HNRNPK, HNRNPL, HNRNPM, HNRNPR, HNRNPU, HNRNPUL1, HSD17B10, HSP90AB1, HSP90AB2P, HSPA1B, HSPA1L, HSPA4, HSPA4L, HSPA5, HSPA6, HSPA7, HSPA8, HSPA9, HSPB1, HSPD1, HSPH1, HUWE1, IARS1, IGF2BP1,
ILF2, ILF3, IQSEC1, JUP, KCNH2, KLHL12, KPNB1, KRT1, KRT10, KRT13, KRT14, KRT16, KRT2, KRT24, KRT5, KRT71, KRT75, KRT76, KRT77, KRT78, KRT9, KYAT3, LGALS3BP, LIMA1, LIN7C,
LRRC47, LUC7L2, MAD2L1, MAP1A, MAP1B, MAP1LC3B, MAP1S, MATR3, MCM3, MIF, MIS12, MMP2, NDC80, NFKB1, NPM1, NSL1, NUCLEOLIN, NUDT1, NUDT21, NUF2, NUP210, NUP88, PAICS, PCMT1, PCNA,
PDCD6, PDHB, PDIA6, PDXK, PEF1, PFN1, PHB1, PHB2, PHGDH, PKM, PLEC, PMF1, PPIA, PPP1CC, PPP2R1A, PRDX1, PRDX2, PRDX3, PRKCI, PRKDC, PRPF8, PSAP, PTBP1, RANBP2, RASSF5,
RBM39, RBMX, RBMXL2, RCBTB1, RPL11, RPL12, RPL21, RPL22, RPL23A, RPL38, RPL4, RPL8, RPLP0, RPLP1, RPLP2, RPS14, RPS20, RPS3, RPS4X, RPS8, RPTN, RTCB, RUVBL2, RYK, SAFB,
SAFB2, SAMHD1, SEC23A, SEC24C, SEC61A1, SERBP1, SFPQ, SHMT1, SLC16A1, SLC25A13, SLC25A5, SLC25A6, SNHG32, SNRPB, SNRPC, SNRPD1, SNRPD3, SNRPE, SPC24, SPC25, SPTAN1, SPTBN1, SQOR, SQSTM1, SRRM2,
SRSF1, SRSF7, SSB, SSBP1, STK3, STK4, SYNCRIP, TAF15, TCP1, TFG, TGM3, TIA1, TIAL1, TIAM1, TIMM50, TJP1, TJP3, TMEM160, TMOD3, TNFRSF1B, TNRC6B, TPM3, TRA2A, TRAP1, TRIM21,
TRIM28, TTN, TUBA1C, TUBA4A, TUBB, TUBB1, TUBB2A, TUBB4B, TUFM, TXN, U2AF2, UBA52, UBC, UBR5, VIM, WDR48, WFS1, WSB1, XPO1, XRCC5, XRCC6, YAE1, YBX3, ZNF207, ZNF326,
ZWINT
